GO term: protein localization to juxtaparanode region of axon
Species: Sus scrofa
Database: Gene Ontology annotations
Description: Any process in which a protein is transported to, or maintained at, the juxtaparanode region of an axon.
Identifier: GO:0071205
Synonyms: protein localisation to juxtaparanode region of axon
Parent terms: is a protein localization to axon
Aspect: biological process
Evidence codes: IEA electronic annotation

Genes annotated directly (1):
- CNTNAP1 (contactin associated protein 1): involved in, IEA
